Organism: Mus musculus
Source: MSigDB 2026.2.Mm, GO biological process

Members (35):
Adcy3 Agrp Bbs2 Bbs4 Cartpt Cck Chrna3 Chrnb4 Galp Gcg Gdf15 Gfral Ghrl Ghsr Gpr45 Htr2c Htr4 Lep Mc4r Mkks Nenf Nod2 Npff Npy Nucb2
Oprm1 Or4m1 Pomc Ppara Pter Sct Sctr Slc22a3 Spx Ucn

Gene set: GOBP_REGULATION_OF_APPETITE
regulation of appetite
Exact source: GO:0032098
